Frankia sp. EuIK1: curated Gene Ontology annotations
Source: UniProt-GOA
Evidence codes: ISS sequence or structural similarity

cysteine desulfurase activity (molecular function, GO:0031071)
- nifS (Cysteine desulfurase): enables, ISS
